PMC6928094-395 2019 765 MOESM6 ESM.xlsx-DEGs AR11 Vs AR1-List Of Differentially Expressed Genes In AR11 Vs AR1 Negative Value Means Down-Regulation In AR11
Homo sapiens, Enrichr library Rummagene signatures

Study: PMC6928094
Set type: gene sets mined from supplementary tables of open-access papers
Resource: https://rummagene.com/

Labelled down (414):
DAAM2, ZNF831, B3GNT4, FGD5, UVSSA, YOD1, LRRN4, SLC6A4, TTBK2, DOCK10, ECEL1, NKX2-2, PTGER3, MAL, DCXR, LIN28A, TMEM52B, THUMPD2, ICAM5, GAD1, LCN12, ST8SIA1, FAM186B, EPHA1, NR5A1,
KRT13, KCNJ12, TGM7, XYLB, HPCA, LMOD3, HLA-DRB1, MYO5C, DISC1, CLSPN, LZTS3, KLF5, GPR3, APBA2, RP1L1, RAB36, RECQL5, TSPAN33, ARHGAP4, ITPKB, SLF2, HYI, ARC, TRIM29, ASB1,
CLSTN3, ALOXE3, ARPP21, PLEKHG6, AHSG, MYH8, DCLK3, SLC16A6, MTSS2, LPCAT2, MMRN2, GALNT6, SAPCD2, TRIM66, ANGPT4, VPS33A, RO60, ZNF648, SIN3A, MOV10L1, NDOR1, CAMKK1, PHETA1, FAM135A, GARIN3,
FAM222A, SCARB1, TTC9B, UBE3D, NPL, NEMP2, CRLF1, TMEM54, DCP2, MAP2, MEF2B, FAM149A, ACP4, PXDN, FTSJ1, SLC28A1, GZMB, CBY2, TRARG1, TMCO4, TMEM70, ZC3HAV1L, CTU1, EYA2, HACE1,
TRNP1, RGS7, BEAN1, GPR176, TDRD9, PLCB2, TUB, PDE4C, CAMSAP3, EXD2, BMP2, F2RL3, SLC6A15, PSPC1, BRSK2, SPIDR, DLG2, NPHS1, PKMYT1, CPLX1, ADCYAP1R1, SLC22A3, PRKCZ, CNR1, SDS,
GIGYF1, ZNF451, SYT15B, CLASP1, H6PD, FBXO2, B3GNT6, TNFAIP2, PRAM1, DET1, CNTN2, BORCS8-MEF2B, AGRP, GREB1L, PCSK9, SHH, C6, RINL, PLA2G2C, DLK2, DDN, CHD1L, AMER1, PADI1, ABCG8,
CCDC191, WSCD1, MATN4, IL12RB1, SASH1, PROKR1, SYT15, JPH1, DLL4, OTX1, PIM1, KAZALD1, TYRO3, TEAD4, AQP9, BMP3, HLCS, SPRY4, SNX22, DOK1, HLA-DRB5, PDLIM4, CIITA, ADGRB3, GJA8,
UNC79, WDR91, ARHGAP33, ARHGAP45, ARHGEF16, HS3ST3B1, TMEM169, FGD3, ATP1B2, DPY19L2P2, DNAAF10, SEC16B, ZNF276, OSBPL10, GREB1, DLL1, NIPAL4, CLCA1, OLFML2A, FAM110D, HSPA1L, SLCO5A1, PHLDB3, TREH, SOX10,
SELPLG, KCNJ18, SLC6A1, FFAR3, ZNF281, SYT2, SOWAHB, ARHGDIB, FSTL4, KANSL1, RAD18, SCARA3, KCNK13, MTCL2, TMEM163, KPRP, CCNQ, MICAL2, ADGB, SLC7A4, CTRC, ACSBG1, ARHGEF15, CCDC27, ASCL2,
GAL3ST1, APCDD1, SMPDL3B, HLA-DRB4, NOTUM, ANPEP, YDJC, SYNM, WNT7B, ANKRD16, MSLN, SEC22C, AMOTL1, HAPLN2, PIGO, SSTR1, TMEM121, P2RY6, TULP2, CCDC88B, HPSE, LMNTD1, LCK, IGF2BP1, MEGF10,
NGFR, LINGO3, BPIFB4, ADGRB2, SLC16A8, ACBD6, CCM2L, SPDEF, SLC6A2, DCUN1D1, SPRED2, DPY19L2, RDH13, UNC5A, SYTL1, NCOA7, GZMH, SH3RF3, MAFB, IP6K3, TRPV2, RGS4, DTX1, ZDHHC3, KCNK15,
SH2B2, HGFAC, PDE4A, FBXO17, PLEKHG4, PRR30, CLDN10, HELZ2, SEMA3G, AJM1, PSD4, EVC2, GTF3C4, PLEKHH2, DIS3, BTC, MMP11, TLCD3B, RPH3A, UGT8, TPCN2, KCP, BTBD2, NCF2, OTULINL,
TBXAS1, KIAA0408, NPPC, NTN5, IRF8, AMIGO2, P2RY1, RXRA, SLC22A7, FBRSL1, SENP7, MKRN2OS, SLC10A4, COMP, TERF2, RXRG, PRDM1, TRMT9B, DGKI, ARSI, CACNG4, RHOBTB2, LYPLAL1, RTL9, ACTL10,
ALX3, GATA3, TMEM114, SUPT3H, DPY19L2P1, MANSC1, PPM1E, HOOK1, TDRD6, PHKA1, CHRM4, PLPP6, NT5C, EARS2, ST7, HLA-DRB3, CRYGD, ADAM8, TRPM8, ARG1, CAMKV, UROC1, GDF10, ADAMTS16, NLRP12,
TAS1R1, MAML2, CASS4, ZNF385C, PRTG, SLC35D3, WNT5B, VIL1, PHACTR2, TRPM1, DNAAF8, BRINP2, GPER1, FOXI1, AGBL3, JAKMIP3, FAM163A, GGN, CCNO, CGN, PRR18, ABCA5, LRRC26, CMTM5, ITGAL,
PRKCB, ITPRIPL2, STRN4, FGD2, RBP3, RGS22, VWA5B2, PPP1R16B, DIRAS1, AVL9, ABAT, PLEKHM3, VSIR, ITIH3, PCDH1, KIAA1549L, TRPV4, REM2, CAPN15, MOV10, SLC52A3, ZNF512B, HELB, SLITRK1, CATIP,
ZNF317, CARD14, ADD2, OTUD4, BAALC, SYN2, GOLGA7B, PIWIL2, RAP1GAP, LAG3, GPR42, TTYH2, LRRC25, WT1
